RISC complex assembly
Bos taurus, Gene Ontology annotations

The process in which a single-stranded small RNA is incorporated within the RNA-initiated silencing complex (RISC). The assembly includes the maturation of the small RNA, the stabilization of the complex by accessory proteins of the RISC complex, duplex separation and the release of the second strand, forming a base-pairing complement complex that mediates gene silencing by small RNA.

Identifier: GO:0070922
Parent terms: is a protein-RNA complex assembly; part of regulatory ncRNA-mediated gene silencing
Aspect: biological process
Evidence codes: IEA electronic annotation; ISS sequence or structural similarity

Genes annotated directly (3):
- TSN (translin): involved in, ISS; IEA
- DHX9 (DExH-box helicase 9): involved in, IEA; ISS
- CLP1 (cleavage factor polyribonucleotide kinase subunit 1): involved in, ISS; IEA

Genes annotated directly: involved in, IEA (4):
- AGO2 (argonaute RISC catalytic component 2)
- AGO3 (argonaute RISC catalytic component 3)
- TARBP2 (TARBP2 subunit of RISC loading complex)
- TSNAX (translin associated factor X)
